Organism: Mus musculus
Source: Gene Ontology annotations
Aspect: molecular function
Evidence codes: EXP inferred from experiment; IBA biological aspect of ancestor; IDA direct assay; IEA electronic annotation; ISO sequence orthology

Genes annotated directly (2):
- Dck: enables, EXP PMID:7929097; IEA; IBA; ISO; 1 more
- Dguok: enables, IDA PMID:10455141; IDA (occurs in erythrocyte) PMID:1664183; IDA (occurs in enucleate erythrocyte) PMID:7918681; IDA (part of nucleotide salvage; occurs in mitochondrion; has output 2'-deoxyguanosine 5'-monophosphate(2-)) PMID:10455141; 4 more

GO term: deoxyguanosine kinase activity
Catalysis of the reaction: 2'-deoxyguanosine + ATP = ADP + dGMP + 2 H+.
Identifier: GO:0004138
Parent terms: is a deoxynucleoside kinase activity
